# positive regulation of cap-independent translational initiation

Organism: Danio rerio
Source: Gene Ontology annotations
Aspect: biological process
Evidence codes: ISS sequence or structural similarity

Any process that activates or increases the frequency, rate or extent of cap-independent translational initiation.

Genes annotated directly (1):
- mettl3 (methyltransferase like 3): involved in, ISS

Identifier: GO:1903679
Synonyms: up regulation of cap-independent translational initiation; up-regulation of cap-independent translational initiation; upregulation of cap-independent translational initiation
Parent terms: is a regulation of cap-independent translational initiation; is a positive regulation of cytoplasmic translational initiation
Regulates: positively regulates cap-independent translational initiation
